# NVP-TAE 226

Organism: Homo sapiens
Source: DGIdb

Targets (7):
- ALK (ALK receptor tyrosine kinase): JAX-CKB
- BRAF (B-Raf proto-oncogene, serine/threonine kinase): JAX-CKB
- EML4 (EMAP like 4): JAX-CKB
- IGF1R (insulin like growth factor 1 receptor): inhibitor; GuideToPharmacology
- INSR (insulin receptor): inhibitor; GuideToPharmacology
- PTK2 (protein tyrosine kinase 2): inhibitor; GuideToPharmacology
- PTK2B (protein tyrosine kinase 2 beta): inhibitor; GuideToPharmacology
